Organism: Danio rerio
Source: Alliance of Genome Resources disease annotations
Evidence codes: IEA electronic annotation

Associated genes (23):
- adma (adrenomedullin a): marker via orthology, IEA based on ADM (Hsa)
- admb (adrenomedullin b): marker via orthology, IEA based on ADM (Hsa)
- cst3 (cystatin C (amyloid angiopathy and cerebral hemorrhage)): marker via orthology, IEA based on CST3 (Hsa)
- fas (Fas cell surface death receptor): marker via orthology, IEA based on FAS (Hsa)
- hbl1 (hexose-binding lectin 1): implicated via orthology, IEA based on MBL2 (Hsa)
- hbl2 (hexose-binding lectin 2): implicated via orthology, IEA based on MBL2 (Hsa)
- hbl4 (hexose-binding lectin 4): implicated via orthology, IEA based on MBL2 (Hsa)
- il6 (interleukin 6 (interferon, beta 2)): implicated via orthology, IEA based on IL6 (Hsa)
- lipca (lipase C, hepatic type a): implicated via orthology, IEA based on LIPC (Hsa)
- mbl2 (mannose binding lectin 2): implicated via orthology, IEA based on MBL2 (Hsa)
- mhc1uba (major histocompatibility complex class I UBA): implicated via orthology, IEA based on HFE (Hsa)
- mhc1uma (major histocompatibility complex class I UMA): implicated via orthology, IEA based on HFE (Hsa)
- mhc1zba (major histocompatibility complex class I ZBA): implicated via orthology, IEA based on HFE (Hsa)
- mhc1zca (major histocompatibility complex class I ZCA): implicated via orthology, IEA based on HFE (Hsa)
- mhc1zda (major histocompatibility complex class I ZDA): implicated via orthology, IEA based on HFE (Hsa)
- mhc1zea (major histocompatibility complex class I ZEA): implicated via orthology, IEA based on HFE (Hsa)
- mhc1zfa (major histocompatibility complex class I ZFA): implicated via orthology, IEA based on HFE (Hsa)
- mhc1zja (major histocompatibility complex class I ZJA): implicated via orthology, IEA based on HFE (Hsa)
- mstna (myostatin a): marker via orthology, IEA based on Mstn (Rno)
- mstnb (myostatin b): marker via orthology, IEA based on Mstn (Rno)
- ntd5 (ntl-dependent gene 5): implicated via orthology, IEA based on APOH (Hsa)
- sele (selectin E): implicated via orthology, IEA based on Sell (Rno)
- tnfrsf11b (tumor necrosis factor receptor superfamily, member 11b): marker via orthology, IEA based on TNFRSF11B (Hsa)

Further genes annotated to more specific terms (289):
ctssl, gsr, plat, itgb3a, elovl4b, npy1r, akt1, tlr4ba, sod1, mhc2d8.45b1, ifng1, pgfa, ep300a, gstm.2, agt, itgb3b, stn1, map3k8, f7, hdac4, ptpn1, ccl35.1, tgfb1a, fbn1, cat,
thbs1a, hnrpkl, f13a1b, oclna, igf1, col6a3, col5a2a, crp5, pdgfrb, acp1, gch2, mhc2dab, apoa4b.1, faslg, glulb, trpa1a, sgf29, serpina1l, ppargc1a, il1fma, trpa1b, adipoqa, gpx1b, apoea, f7i,
dab2ipa, fermt1, gpx1a, hrasb, hif1ab, crb1, mmp2, vegfbb, pon1, calub, aldh3b1, egfrb, becn1, mfn2, gapdh, lta, clu, adrb3a, hspa1b, apobb.2, atg7, uts2a, hspa8, mespbb, dll4,
xrcc1, vcam1a, si:ch73-236c18.3, dab2ipb, fuca1.1, bdnf, itga2.2, vtna, ccl35.2, apcs, coro1ca, npy2rl, fuca1.2, vdra, timm44, apoa4a, cdkal1, tnfa, elnb, col5a2b, ngfb, edn1, apoa4b.2, eng, srsf6a,
vcam1b, coro1cb, mmp14a, lnc.veal2, akr1b1.2, srsf6b, cxcl12b, cd40lg, tnfb, ctss2.1, ccn1, proca, keap1b, cfbl, wfs1b, pdgfbb, smad4a, enpp2, mhc2dcb, insrb, sod3a, bmp10, hif1aa, gc, aqp1a.2,
bfb, ccl38.6, kdr, ace2, pik3cg, cyba, cd59a, nppa, serpine1, baxa, flt1, nutf2, bik, crp3, si:ch73-208g10.1, insb, itgam.2, cfhl1, akr1b1.1, nrp1b, mre11a, robo1, sox18, ptk2bb, vegfaa,
casp9, f2, elovl4a, atr, ly97.2, sod2, hgfa, uts2b, ep300b, insra, f5, rnasel3, casp3b, il6r, cd40, si:ch73-59p9.2, crp4, f3a, aoc2, hrasa, pcna, cxcl12a, mhc2dbb, ace, gstm.1,
vdrb, mmp9, bcor, ptenb, apobb.1, enpp2l, tgfb1b, cldn1, igfbp1b, aqp1a.1, cd28, apoa4b.3, igf1rb, angpt2a, mhc2dgb, vwf, si:dkey-222h21.12, vegfab, icam3, pnkp, vps26a, nos2b, glo1, cfh, mdm2,
baxb, smtlb, pdx1, mespba, f3b, f13a1a.1, angpt1, gh1, p2ry12, sod3b, ly97.3, ccn2a, vtnb, npy, mthfr, adrb3b, cfhl2, zmp:0000001138, gstt1a, pik3ca, smtla, tp53, cfb, igfbp1a, atm,
ctss1, apoeb, slit2, itga2.3, itga4, gstt1b, smad4b, ifng1r, pparg, rnasel2, ggt1b, pik3r5, casp3a, ctss2.2, rbp4, mmp14b, crp7, kdm1a, fgf2, sparc, serpina1, tp73, hnrnpk, ptk2ba, cald1a,
egfra, serpinf1, bcl2a, nos1, b2m, ggt1a, plk4, gdf2, hgfb, adipoqb, ngfa, igf1ra, crp6, oclnb, ccl38.1, pdgfba, ucn1, npy2r, epob, nrp1a, elna, acvrl1, epoa, tp63, nfe2l2a,
hsc70, gch1, il10, ptena, cald1b, wfs1a, nr3c1, apoba, il1b, mysm1, calua, nos2a, ins, glula

Disease: peripheral vascular disease
A vascular disease that is characterized by obstruction of vessels not within the coronary, aortic arch vasculature, or brain.
Identifier: DOID:341
Synonyms: peripheral angiopathies; peripheral angiopathy; peripheral vascular diseases
Parent terms: is a vascular disease
Child terms with annotated genes: peripheral artery disease (16); Raynaud disease (8); diabetic angiopathy (241); telangiectasis (38); thromboangiitis obliterans (18); mesenteric vascular occlusion (2); retinal vascular occlusion (27); renal artery disease (4); phlebitis (8); priapism (4)
